Superior olivary complex
Mus musculus (genes given as human orthologs), Harmonizome dataset Allen Brain Atlas Adult Mouse Brain Tissue Gene Expression Profiles

A a collection of brainstem nuclei that functions in multiple aspects of hearing and is an important component of the ascending and descending auditory pathways of the auditory system. (Uber Anatomy Ontology, UBERON_0002128)

Set type: tissue
Association: gene-tissue associations by differential expression of gene across tissues
Measurement: gene expression by in situ hybridization

High expression (831):
SPMIP9, MLANA, NUDT7, SAMD11, CDV3, C3orf38, GTF3C5, TPD52L3, ALKBH4, SAMD3, GSDME, SURF6, PRAP1, KCTD15, SLC7A2, OPA3, FKBP11, CCDC116, MRPL12, SEZ6L2, MRPS35, NME6, RBM46, ICAM4, COL14A1,
HSD3B2, HOXD9, TATDN1, B3GNT7, ERICH1, SYT15, CDCP2, SPSB2, CIDEA, SGCA, NSUN3, PGR, FES, BRIX1, POMT1, RND3, TOPBP1, SMURF1, MTO1, OR11H6, TRDN, SNX8, PPL, IL36A, KATNIP,
PRMT3, NHLH1, CUEDC2, PRELID3B, EDN3, MVK, POPDC3, B3GALT4, MFSD6L, GET3, SLAIN1, SIAH3, INSC, ITGA3, BSG, CTSB, HMOX1, KLHL15, SPACA7, RAB13, FAM89B, IRAK3, ZNF296, THUMPD1, SEC11C,
QKI, ADAMTSL5, MOGS, NOL12, HSPB2, XKR6, NSUN2, SBNO2, TMEM143, PROSER1, TMEM125, SPATA16, EI24, EDF1, SLC7A10, OAS1, ARHGAP24, TTN, NGDN, C8orf33, DIAPH3, ARRDC5, MAP7, PPP1R14A, TRMT5,
TMIGD1, FLT4, RELB, PWWP2B, DUS1L, TEPSIN, HES6, SMG9, ITGB4, DNAJC15, CHCHD2, ZDHHC19, MIEN1, ZCWPW2, PAFAH1B1, MOSPD1, GTF2F2, AGMAT, CNOT6, LSM4, STAT1, ARHGAP35, PAPPA, EID3, DBP,
HOXB9, GSTM3, ANO4, CMTM3, ASB13, WDR5B, CLEC11A, ITPRIPL1, FLNC, TICRR, GSTM1, LUC7L, LETMD1, NUBP1, C1QL4, EXOSC2, NRAP, RAB3IL1, MRPS21, DHDH, SERINC3, CCDC22, ADGRG7, BBLN, TMEM38B,
PRKCI, ATP5PO, RALGAPA2, RWDD4, TAS2R60, SLC6A9, GLRA4, NDUFB4, VWA8, TMEM14C, ZNF605, SOWAHD, GLIS1, TMEM219, EVI2A, KLHL24, STYXL1, TNFRSF1A, ACSL6, LYSMD1, ABTB1, NUDT4, EMILIN2, CC2D1B, PTCD2,
ATG7, TRAF1, UBR1, TREX1, TLCD2, KRCC1, UGGT1, CISD2, ILDR1, TRAK1, UBQLN1, OCM, CYB5D1, LBH, SLAMF7, DDIT4L, SLC25A12, RAB7B, PTGER4, TSC22D4, FGFR4, GCGR, ECSIT, HIP1, ZFAND2A,
KRT25, TFB1M, LGSN, SIGMAR1, AGAP1, KGD4, SART3, EIF6, GLE1, UBE2M, STK24, TPGS1, DNAJB14, GSDMD, LCOR, TYW1, OLFML2B, LAMTOR4, COQ7, IGF2BP3, BUD23, ADAMDEC1, PLAAT3, DDIAS, YBX2,
BTBD1, GPAA1, FGF1, ENTPD7, ZNF750, TUBA3E, JUN, STMN3, COPE, DNAJC24, ZNHIT1, APOBEC2, GSTM4, DCP2, TCHHL1, MZT2A, RCAN2, MRPS22, STK11IP, CLPB, TARS2, SLC28A2, CMC2, STK32A, OR4C45,
BPIFB1, FOXL1, TAOK3, SHROOM1, ELOVL5, ZNF790, ATF7IP2, OR51I1, OMA1, ATPSCKMT, P2RY2, RETREG1, KAT2B, ADAMTSL3, GHITM, VTA1, NRG4, VILL, KCNK18, PFKFB2, IARS2, PACS2, TTC9C, VAC14, RGL2,
ZNF18, AVPI1, E2F2, GALK1, ARHGEF18, UPK3BL1, LMO1, GRB7, GPR84, PACSIN2, NEK5, RNASEH2A, WDR46, IL17RB, PRMT2IP, PGLYRP2, STC1, NTMT1, ATP1B3, BHLHA9, BORA, MTRR, TGM1, NDUFAB1, AR,
SLC9A8, BFSP2, CD48, TRAPPC2, TNFSF14, CYSLTR2, WNT8B, SLC38A1, VARS1, ATP1A2, WDR76, S100B, PFN3, RHOG, PAIP2B, SMPD2, IL18RAP, CMAS, HSD17B13, GPHB5, ZNF48, CCL21, COL9A1, NCOA2, MAP1A,
BAZ2A, CYP1B1, GSTA3, ITGA1, OR1I1, LPP, FBXO32, STMN4, HSD17B2, ARRDC3, PRAM1, ZNF2, NOP9, STEAP4, CYP1A2, MPC1, NOL6, MMP13, CD302, ALLC, MRPL51, MPST, IL22RA1, TSKS, SLC7A6,
RPA2, SIAE, CASP14, RFK, AGPS, SMAD7, ATP5PF, S100A14, TNK1, MME, NDUFV2, ZFP90, FLT3, WDR18, GATA3, DHX34, RSAD1, MRPS18B, DDI2, ATP8B1, RNF13, VPS37C, VCPKMT, NAPRT, SPR,
GPR68, NFATC2, EFNA4, POU2AF2, SPDYA, KIAA1614, YTHDF2, BCL7B, BCS1L, TIRAP, FAM228B, G0S2, LSM3, HLA-A, SOCS5, FARS2, ENDOD1, UBE2V1, ANKRD49, ESPL1, STIM1, PLET1, CRIPTO, NEUROG1, NAB2,
ZSCAN22, NTF4, TARS1, COX10, TBC1D2, ARHGAP22, PARP3, TSFM, LRAT, EIF2AK3, ENOX2, TMEM184B, PNPLA2, UCKL1, GLTP, GPN3, WDR41, DPAGT1, S100A16, STAMBPL1, PDGFB, MMP1, WNT10B, EYA3, RANBP1,
FBXO44, SARM1, DAAM2, MVB12B, ASTE1, KRT13, DBX1, NDUFV3, SACK1B, ACOXL, ANKRD33, IKBKB, EML4, REG3A, GABARAP, CCDC81, ASB9, TMEM53, PRUNE2, EIF4E2, EXOC2, EXOSC3, NUP210L, EFEMP2, AKAP10,
KCNA10, AGAP3, PIK3C2B, IL33R, PDE6B, MT-ND3, FGD6, CUL5, WSCD1, NDUFS6, CALCB, CR2, MAPRE3, CFAP107, CYP27A1, GCNT1, PTGES3, SLC20A1, UFSP2, SCYL1, CEP41, RPA3, ARMCX2, ASPNAT, TMUB1,
TIMM9, BTF3L4, ARAP3, ABHD11, CMTM5, TOB2, XKR9, ISG15, INHBB, KLF7, CA2, CELA1, FABP12, RWDD2B, ELMOD1, TNFRSF21, NDUFAF7, CNN1, ZMAT5, DLGAP5, MRFAP1, NXNL2, SLC45A3, LAMP5, CREB3L3,
CHCHD10, MUC6, DIS3, GPRC5B, MAPRE1, PMP22, PER2, RXRB, FBRS, SFTPD, SLC18A3, PRSS37, UBQLNL, METTL14, ADAT2, ZSCAN21, ZFP91, FAM199X, LGALS1, LOC390937, ERCC5, KRT7, FGF9, SH3BP1, SERPINB1,
TYRP1, KCNH6, MSANTD3, PHOSPHO1, APBB1, SCP2, GLUL, TM7SF2, DFFA, CCDC198, RETSAT, ZZZ3, BCL6B, LRSAM1, HMG20B, LLPH, IWS1, ABCD1, ETV6, SEC31A, IFI44L, DNAJC21, HDDC2, OR52B4, MMP3,
SYAP1, NAT1, TRIP4, CDKN2D, BAX, MTRES1, ADAM9, ZFAND5, TUBB4A, ASPHD2, RPS13, UGCG, MACROD1, MANBAL, PPP4C, FOXD2, ABCC12, EVA1A, ZNF800, PPA1, CDS1, MYC, RAB8A, FBXO31, IRF9,
CCRL2, SNX27, SLC11A2, WDR11, SNX20, ATOX1, SLC9A1, COX16, SLC35H1, MAPK6, SLBP, NDE1, MECOM, ECHS1, CTDSPL, TIMM50, ERP27, RARS1, CCS, SERPIND1, CLEC4A, TNNI1, NDRG1, FKBP3, CARHSP1,
TMPRSS5, DBT, PABPC4, NCS1, HUNK, CFAP221, WDR31, MCM5, TMPRSS3, STK31, EPS15L1, ADH7, TMEM150B, THRSP, CCDC77, SMIM12, ACTA2, FBP1, ZYX, DLAT, AP4B1, RUBCNL, ZBTB18, LCP1, LAMTOR1,
TRIM39, CYP2U1, RGS19, GPT, MPND, RARA, TASP1, IL17RC, FSIP2, ZNF511, SLC18A1, HAUS4, PIGQ, DDRGK1, HMBOX1, TK1, TMEM218, EAF2, ZNF503, GOLT1A, RBM4B, COXFA4, PCYT1B, SHCBP1, CCNE2,
APLNR, USP25, GTF2B, SLC25A3, CYP24A1, LIFR, FST, CD200R1, KCNQ4, CCDC70, RBM17, SYPL1, OAZ2, MS4A5, DCBLD1, TMEM147, THOC3, EIF3B, ESRRB, PRR5, AXIN1, BLTP3A, ZC3H11D, NHERF2, CAV1,
FAABTP, BCAN, TBX6, CREB3L1, KLK10, RALB, SLC51A, KPNA7, LSM2, AEN, NOC3L, CSHL1, SIRT5, NDUFB9, CHD6, WEE2, SLC7A5, TMEM207, SOX21, GTSE1, SCN4A, CDK2AP1, PFDN2, CPT1B, PARVG,
TSLIG3C, METAP1D, LYPLA1, DLL1, NDUFA5, OMG, GOT1, TRIB3, SMG8, PLBD1, CPLX4, TRMT11, TMT1B, SOX10, TLR6, NUAK2, ASB12, UGT1A3, ZMPSTE24, CADPS, ARMH3, ERBB2, IGSF3, GPR143, IDH3G,
METAP1, PPP1R3G, ZNF263, PROC, MAP3K13, RCBTB2, TTLL9, UBLCP1, TRIM68, CAPN2, PLLP, RTBDN, HSF2BP, PICALM, CCDC8, NFX1, NUP42, FRYL, LRBA, CASKIN2, FA2H, INTS1, ALS2CL, CDKAL1, COL13A1,
ZCWPW1, FZD9, SCRT1, TMEM140, RABEPK, UAP1, C9orf85, ITIH5, GLI3, COPS7A, MRS2, ATP2A2, FIBP, EMCN, KATNBL1, TTBK1, NFKBIE, ANGEL2, EFCAB11, ENTPD6, HTT, RFX1, ETHE1, SLC25A42, ATP5MJ,
USP33, PTDSS2, C19orf47, SMIM8, UNG, UFC1, HFE, ENKD1, BPGM, GJA3, PLCE1, GPR37L1, CASP8, BCAS3, ANK1, UBE2Q2, NDUFB10, RPS6KA6, CNIH1, GRIN3B, MMP11, ANKRD11, RIMS1, LIMK2, EID2,
NDUFS3, REEP4, SLC27A3, ABCC2, COX6B1, PNKP, FBXO2, FRMD4B, KASH5, TRIM42, ABHD14B, DAZAP2, PAFAH2, PEX6, UBR7, AP5Z1, CFAP298, BEND5, DVL1, MRPL58, TRNP1, DMTF1, ARHGAP23, THEM5, PRR14L,
SHQ1, TAPBP, PSAPL1, PPP4R1, AQP9, CPNE1

Low expression (747):
IL5RA, TVP23B, C8orf76, GIPR, CCDC138, CNEP1R1, OR6A2, NHLRC2, GPR20, KDM2A, SLC16A5, CSNK2A2, ARHGEF39, SYCP1, KCTD14, DZIP3, ACVR2B, DBX2, OSMR, SNX33, COQ4, CHCHD4, ZNF551, CTH, KRT18,
PPP1R11, FLVCR1, MYO1H, CYYR1, UNC5C, CDH15, H2AC15, LOC102288414, DDOST, STAG3, NRM, COLGALT1, PDCD4, RAI14, CTSG, NPAS2, QSOX2, SAFB, BRD2, OSR2, ALOX12, BRCC3, SRI, CRYZL1, RS1,
ITGAE, PEX2, GLMN, RNF215, ZMYM4, PCMTD2, CLCN1, FAP, KCTD12, SH2D7, ALAS2, CRX, THEMIS, QPCTL, AJAP1, TAF6, STOX2, SOCS2, TRIM11, ARGLU1, ZNF697, TMEM217, DDX6, CLK4, RCVRN,
HPDL, PRSS57, TRIM40, HPS1, UBA2, ARMC10, CHST11, C6orf15, ITGA11, GCM2, DCLRE1A, LHX9, P2RY1, RPRM, KCTD20, MIXL1, CATSPERD, MTARC2, MRO, DPY19L3, NLGN3, IRF5, JADE2, KAT2A, RILPL2,
FAM229B, OSBPL8, TXNL4B, EDN1, LAMC2, ANKRD34A, UCHL5, HNRNPH3, ECRG4, ZC3H6, SREK1, CFP, C7, CTRB2, R3HDM4, RAB12, DESI2, NEB, ADAM18, SMPD3, PTPN5, ITGB6, SELPLG, MPP7, EPHA3,
TEX44, ADAMTS20, ETV5, PPT1, SHOX2, HYOU1, OR4D6, TJP1, ZNF865, NOP58, MTRF1L, GARIN1B, GLCE, MMP24, ATXN7L1, OR1B1, RGS12, BBX, DKC1, ZNF585A, FAM174A, GPR55, MARVELD1, DLG3, DDX19A,
NUP155, SEPTIN12, NLN, GBE1, ARMC2, ERO1B, FITM1, PMCH, RIBC2, PRDM14, FGF14, USP34, TMEM179B, PDX1, ANKRD52, NR2C2, SYT1, SLC2A10, C1QB, DNM1, LEPR, PREX2, ZNF280B, MPDZ, STUM,
IFIT1, ZFP41, URM1, KMT2C, PTPRA, NEUROG2, PBX2, OTOF, NDST1, ARHGEF25, CAMK1, SETDB1, ZKSCAN1, NWD2, FBXL19, EMC2, NKPD1, SLCO2A1, SSMEM1, KCNF1, FXYD3, CYLD, VRK1, TENT5D, IFTAP,
SPATA20, S100A8, TRPC3, ACVR1B, NRARP, TOLLIP, PPP1R3D, UBTF, GRIA1, FGF13, SIRT4, DDR2, GRTP1, ZMYM3, TRPV1, SMARCC2, GIGYF1, SUSD5, KMT5B, FRAT2, SIX5, FUCA1, ZBTB37, TCFL5, GNAI2,
SERP2, PRRG3, ZSCAN26, OR6K2, NT5C2, KLHL41, NWD1, TRAPPC11, CCDC90B, DRD1, MYO3A, ARSB, OR6B1, ZNF668, SLC39A8, RYBP, SUCO, DDX5, SDC2, PGK2, HIF3A, TIPARP, SAP130, AKAP8L, PNMA2,
SPHK2, CTDSP2, KREMEN1, CLP1, MAN2B2, PIBF1, KCNG3, FXYD7, BTBD10, SRSF6, ASB2, TOB1, ALG3, GBX1, PPP1R3B, GRIP1, FILIP1L, SASH3, OR2V2, ETF1, LYPD5, SLX9, NKTR, MERTK, LMBRD2,
PARVB, NLGN1, SLC9A2, SERGEF, TTYH3, MMD, ADAP2, SERTAD4, FOXN2, CRMP1, DNM2, SIPA1L1, VCAM1, ESR2, GANAB, TRIM45, SPMAP1, TMEM212, SEMA4C, LAMP3, PDE5A, LRRK2, ZC3H11A, RGN, HECTD4,
DDX3X, ADNP, ZER1, DDX25, OVGP1, GLIPR1L2, NEDD8, PCDHGA5, CTNNA2, SCARF1, NR3C2, SCP2D1, PRR14, ATF5, ITCH, UGT2A1, STAG1, SLC60A1, OTUB2, ERBIN, ASIC3, CASD1, PLEKHA4, FSTL4, RAP1B,
YIPF3, IL17RE, AP3D1, MAN1B1, INS, SNRNP40, KRTCAP3, HENMT1, TMA7, UNC5D, KDM6A, SP3, SAR1A, KYNU, SNX15, RARG, RER1, MAN1C1, ZNF729, C11orf91, ZNF496, SCML4, SPATA32, TNFAIP3, SPINK8,
SLC71A2, LRRN2, SLC5A6, ZNF597, OR5J2, XCL1, ZDHHC14, ANKS1B, PDZRN3, REST, GTPBP1, MPPED2, GPR132, LARGE1, DCTN4, TLE4, KLHL3, PUM2, RAB33A, GDPD1, CNPY1, CPSF7, DLC1, GPR50, CMIP,
SS18, SPG21, TLL1, TUB, NIPAL2, RNF114, ZNF799, MYO15A, PRKG1, GPRIN1, CD300A, LCA5, HPCAL4, CCNT1, SMURF2, WSB2, IP6K1, RNF41, LONP1, LOC100129924, RBM15, CD300LD, NT5M, TULP3, MDH1,
SEMA3G, SEPTIN5, SYT16, ATP13A1, ERO1A, LINGO2, MTCH1, USP7, CUL1, THBS4, AHCTF1, TBC1D16, MORF4L2, PISD, THOC1, PCDHA7, DLG2, ADAMTS3, ALOX12B, CLNK, CTSF, RNH1, ACAP3, OPHN1, HAS2,
PDSS1, SLC46A2, IL7R, CUL4B, GDF1, OR13J1, AGAP2, GDPD2, REV3L, GRIK4, VPS36, IER3IP1, DOCK3, FKBP5, TERB1, ZNF664, ATF7, OTOR, PRPF38B, ADAMTSL1, ADORA2B, PNLIPRP2, YWHAE, COQ9, NOP2,
GPR3, PRC1, CPSF6, SRSF1, MARCHF6, CFAP44, ZFP36L1, RALGAPB, CLTRN, HDAC4, CTNND2, SCIN, GTF2F1, PWWP2A, FRMPD2, NLGN2, APH1B, SLC2A13, CCIN, METTL8, PPP1R21, PTPRC, AP3M2, ZFYVE27, GJA5,
SPOUT1, SSB, AP5B1, VPS33A, GLDC, H2AZ2, RNF169, TSSC4, SSNA1, ADAM29, GPR35, AMN1, RAI1, SH2B1, PRDM10, CUTC, RETREG2, TMEM52, RNF38, DAXX, FGFR3, SULF1, PEX11A, SLC36A2, JADE3,
SARAF, ARPC5, SH3RF1, UNC80, PIK3R5, HNRNPR, C8G, AS3MT, TIMP2, RBM10, GRB2, GFER, CLIP2, SLC6A19, DNAH1, GPT2, PDK1, TLNRD1, CDH12, OIP5, C5orf34, SOX4, PCSK2, NET1, MAP3K19,
OR1Q1, SNRPD1, ZNF512B, RINT1, CCDC59, POU5F2, BAHCC1, PDXP, ADGRD1, TRIO, ACOX1, LURAP1, ALOX15, VPS13B, PCDHGA4, DXO, DAGLA, CBR4, NFYA, CTLA4, RFLNB, C3orf18, HNRNPC, ZNF12, CCT2,
ZNF25, TRAF4, CCER1, VANGL1, BMP2, LIN7A, SLMAP, TNRC6C, SBF2, FLRT3, PDGFC, LAMB1, CD3D, DLG4, COG3, JAG1, SPRED2, PCDHGA10, ARFGAP2, ZNF76, TMED6, CNTNAP3, EFCAB9, LAMA4, NCOA3,
LDHA, CNOT3, LMTK3, PGRMC1, RALGPS1, TRMT112, FOXF2, NAP1L3, MRPL40, PSME2, SLC2A2, BPNT2, NR2E1, TAC1, TMUB2, NTRK1, WDR17, MED17, GABBR1, SLC7A1, PLA2G4F, GRIK5, FIBCD1, SRSF2, RYR1,
SMIM23, FHIP2B, NUP210, BPNT1, SMAGP, EPS8L2, STX5, SLC15A1, ITGAL, PTPDC1, RB1, GALNT15, GNRHR, KCNK7, MOV10, TJP2, NLRP12, TTPA, GRIK1, ARHGEF17, SHC2, BUB3, NLRP2, IRAK4, SLC27A1,
ELL2, CYP46A1, KANSL1L, GOLGA2, NOAZFP, SYT5, GPM6A, RPS27L, TSNAX, PCDHGA8, ZMYM5, USP29, SLC22A6, CYBA, FUT9, DYRK2, UBXN2B, TNRC6B, MDC1, CCDC117, IFT54, PM20D2, SIK2, SELENON, CAMK2B,
SDR16C5, PPP1R1B, WDR44, DPP10, STXBP5L, GON4L, IFIT2, XBP1, TFAP2E, SPAG16, GARNL3, PDPK1, CSTF3, REM1, USP10, DRAP1, ARID5A, ARL11, TMEM82, CDC42EP4, SLITRK3, SGIP1, ASTN1, HIPK2, DNAJB13,
RTF1, ZNF445, HOXA7, ARX, SAMD8, CGGBP1, SMNDC1, FBXL16, NPVF, RPRD1A, AFF1, OPTC, SRSF10, PCDHGB7, AXIN2, TMEM91, PALM3, CACNA2D1, RECQL4, SET, ANKRD60, DGKD, ACTRT3, IL5, SYNJ2BP,
RGS8, PATE2, C11orf58, NT5DC3, GREM2, FBXL14, ATP13A3, ABCC4, TET1, MED10, HNRNPL, UHRF2, KMT2E, RUNX3, ALDH6A1, ZNF846, CDC16, SLC37A1, CDK9, JPH4, DNAI3, ZNF316, RIPOR2, SLC43A3, SUCLG2,
EXT2, CFAP157, TMEM263, DNAH12, CUZD1, DERL3, MYEF2, HNRNPF, ARHGEF16, C17orf75, CEBPA, SLC46A3, GEMIN6, TMEM131, UBL3, FSHR, PAQR3, CHD8, EGR2, BLOC1S2, AIP, KDM5B
